# growth cone membrane

Organism: Canis lupus familiaris
Source: Gene Ontology annotations
Aspect: cellular component
Evidence codes: IBA biological aspect of ancestor; IEA electronic annotation

The portion of the plasma membrane surrounding a growth cone.

Genes annotated directly (1):
- EXOC4 (exocyst complex component 4): is active in, IBA | located in, IEA

Genes annotated directly: located in, IEA (6):
- EXOC7 (exocyst complex component 7)
- FLRT3 (fibronectin leucine rich transmembrane protein 3)
- GAP43 (growth associated protein 43)
- LAMP5 (lysosomal associated membrane protein family member 5)
- TRPV2 (transient receptor potential cation channel subfamily V member 2)
- ZFYVE27 (zinc finger FYVE-type containing 27)

Identifier: GO:0032584
Parent terms: is a cellular anatomical structure; part of plasma membrane; part of growth cone
